Organism: Sus scrofa
Source: Gene Ontology annotations
Aspect: molecular function
Evidence codes: IBA biological aspect of ancestor; IEA electronic annotation

Genes annotated directly (2):
- RIMKLA (ribosomal modification protein rimK like family member A): enables, IBA; IEA
- RIMKLB (ribosomal modification protein rimK like family member B): enables, IBA; IEA

GO term: N-acetyl-L-aspartate-L-glutamate ligase activity
Catalysis of the reaction: ATP + N-acetyl-L-aspartate + L-glutamate = ADP + phosphate + N-acetylaspartyl-glutamate.
Identifier: GO:0072590
Parent terms: is a ligase activity, forming carbon-nitrogen bonds
